stranded
Homo sapiens, Harmonizome dataset GeneRIF Biological Term Annotations

Set type: biological term
Association: gene-biological term associations from literature-supported statements describing functions of genes
Measurement: association by literature curation

Genes (24):
APOBEC3A, ATM, ATR, BAX, CDK1, DHX9, EIF2AK2, FAS, FGFR2, IFIH1, IFNA1, MAP1S, MRE11, OAS1, PRKDC, RAD52, RPA1, RSF1, TDP1, TERC, TP53, TREX1, UNG, YBX1
